Organism: Homo sapiens
Source: ChEA3 tissue library, all tissues
Content: genes co-expressed with the factor in samples of this tissue

Co-expressed genes (300):
HES7, CTC1, SCAND3, FCGR2A, TMEM107, BLTP3A, MAPK9, ZNF75A, S1PR3, WDR74, NDUFS7, WDR31, NOP56, ADCY9, ARGFXP1, TAF1D, DACT3, RABGGTB, SNHG32, DPP9, KCNMB4, GNL3, ZNF638, AC004386.4, H4C2,
UBAP2, C12orf57, CSKMT, AC067940.1, HINT3, RBMX, EIF4A2, PLEKHJ1, RAB12, CCAR1, POLR3A, MYO10, NOP58, RP11-38O23.4, KLLN, H4C5, C19orf48P, SIAE, PLAG1, RP11-354K4.1, RP11-701H24.9, FSD2, PAQR5, KCNJ2, H4C1,
PLEKHA3, MTRNR2L3, GGA1, BTN3A2, SHF, EIF4A1, RPL7L1, DBP, SETP5, RANBP1, SLC25A48, MAGED4, H2AC8, DNAJB5P1, TTI2, CCNL1, SERPINB10, ATP5MC3, RPL23A, RNF150, MTHFD2P1, ZNF354B, ZNF414, SENP2, RP11-140L24.4,
MICA, BROX, H2BC15, H2AC11, H4C16, H2AC19, ADRB1, H2BC3, H3C1, RNY4P13, DDX39B, CHST5, RPSAP48, H3C6, SLC38A6, CCL1, DDB1, H2AC12, U91328.2, FKRP, EEF1A1P6, RPS6KA6, SACK1A, DKC1, FANCD2,
SCUBE1, GPR85, H2AC17, SULT1A1, EMX2, H2AC4, H4C15, ZNF578, H2BC7, VDAC1P8, AACS, CPEB1, RTL1, GCM1, KLF17P1, KIN, MORC2, ZNF688, PLCD4, PHB2, TNFSF13B, PGBD4, RPL3, MARVELD2, ATAD3C,
BPNT1, PCDHGA1, KCNJ3, SNHG33, SAMD13, BRAT1, H2AC21, GTF2IRD2, GPATCH2, DCUN1D3, UST, H2BC11, GPR35, WBP1, GNPTAB, AP4E1, SLITRK5, PPP1R26P4, ENKD1, H2BC12L, CNNM2, COA5, ARGFX, H3C12, CADM1,
LSM5, FGF8, AC008686.1, SYAP1, OSBPL10, H2BC4, ERCC6, RPGRIP1, H3C3, PTCH2, RPS2P45, ALG14, ALYREF, GBP1P1, H2BC14, ZNF66, GLRX5, RPS3AP46, UBTFL9, UBAP2L, IFNL3P1, MMACHC, DPPA4, HS3ST1, PDGFA,
RP1-34B20.21, CDC6, ZNF557, OCSTAMP, DAW1, H3C11, IRF2BPL, RP11-113I24.1, AVPR2, CCNC, ABC7-42418200C9.1, CUL3, CDKL1, BRCA2, MCM8, LRRC37A, COX7C, WNT3, SPDL1, KLF15, H3C2, WDR72, IL1RAPL1, ZNF121, RP11-350G24.2,
SLC4A8, RPL17, CLSPN, MGA, RP11-43P5.1, CNOT2, EXO1, HMGN1P14, YY1AP1, COG8, KRR1, ZFR2, GLO1, CCL7, FGF18, ZNF546, RP11-284B18.3, RIF1, SAMD12, H4C8, FMR1, USP27X, RP11-154D6.2, RGS16, H2BC8,
RP11-551G24.2, H2BC10, NOC3L, SFI1, SCAND2P, H1-1, H2BC5, RPL21, H2AC7, RP11-468E2.6, ECT2, CIP2A, H3C7, ZNF302, CTD-2369P2.10, FKBP9P1, NABP1, EFR3B, LSM3, H2BC17, TFAM, TTF2, DDX19A, KRT8P9, AL135787.1,
PFAS, CDCA2, BRIX1, MIGA1, AC002429.5, SHOX, HELZ, PIAS2, ABL2, PARD6B, ZNF774, SYCP3, SKP2, ING1, RPL32, H2BP1, PRAC2, BLCAP, KIF14, TUBB8P6, UBA2, UTP6, TTK, BCL10, RLIM,
ZBED6, WDR36, ARIH1, DNMT3A, PDGFRL, BMPR1B, LPAR4, WDHD1, H2BC18, EEF1A1P5, PTGIR, GMFB, RP11-1259L22.2, MAPK6, MELK, TRIML2, MASTL, MLLT3, RSBN1L, ZNF124, ATAD5, RP1-34L19.1, KBTBD7, QTRT2, OPTC

Transcription factor: CDC5L (cell division cycle 5 like)
